Organism: Canis lupus familiaris
Source: Gene Ontology annotations
Aspect: biological process
Evidence codes: IBA biological aspect of ancestor; IEA electronic annotation

Genes annotated directly (2):
- FLVCR2: involved in, IBA; IEA
- FLVCR1: involved in, IBA; IEA

GO term: heme export
The directed movement of heme out of a cell or organelle.
Identifier: GO:0097037
Parent terms: is a heme transport
